Organism: Mus musculus
Source: MSigDB 2026.2.Mm, GO biological process

Members (384):
Abca12, Abr, Adora2b, Adora3, Adra2a, Anxa1, Anxa2, Anxa3, Ap1g1, Apold1, Arf1, Arfgef2, Arhgap17, Arl8b, Atp13a2, Atp2a2, Atp9a, Baiap3, Bcl2l1, Bcr, Braf, Brsk1, Btk, C9orf72, Cacna1a,
Cacna1b, Cacna1c, Cacna1d, Cacna1e, Cacna1g, Cacna1h, Cacna1i, Cacnb4, Cadps, Cadps2, Calm1, Calm2, Calm3, Cartpt, Cask, Cbarp, Cbl, Ccl3, Ccl5, Ccl8, Ccr1, Ccr1l1, Ccr2, Cd160, Cd177,
Cd300a, Cd84, Cdk16, Cdk5, Cdk5r2, Ceacam1, Chga, Chmp2a, Clasp1, Clasp2, Clnk, Cops5, Coro1a, Cplane2, Cplx1, Cplx2, Cplx3, Cplx4, Crhbp, Crhr1, Cspg5, D6Wsu163e, Dnm1l, Doc2a, Doc2b,
Doc2g, Dtnbp1, Dvl1, Efr3a, Epb41l1, Eqtn, Erc1, Erc2, Exoc1, Exoc2, Exoc3, Exoc3l, Exoc3l2, Exoc3l4, Exoc4, Exoc5, Exoc6, Exoc6b, Exoc7, Exoc8, Exph5, F2rl1, Fbxl20, Fbxo45, Fcer1a,
Fcer1g, Fcgr4, Fes, Fga, Fgb, Fgg, Fgr, Fmr1, Foxf1, Gab2, Gata1, Gata2, Gcgr, Git1, Git2, Glrx, Gnai1, Gnai2, Gnaq, Gpr151, Gpr15lg, Gpx5, Grik5, Grp, Grxcr1,
Hap1, Hgs, Hmox1, Htr1b, Htr1d, Hyal3, Ighe, Ighm, Il13, Il13ra2, Il1rapl1, Il4, Il4ra, Itgam, Itgb2, Itgb2l, Kcnb1, Kcnh1, Kcnq2, Kcnq3, Kctd9, Kit, Lamp1, Lgals9, Lgi3,
Lrrk2, Lyn, Lypd10, Lypd11, Mc5r, Mfsd8, Mia3, Mical1, Milr1, Mrgprb1, Mrgprb2, Mrgprx2, Ms4a2, Myh10, Myh9, Myo1f, Myo1g, Myo5a, Myo5b, Napa, Napb, Nckap1l, Ncs1, Nkd2, Nkg7,
Nlgn1, Nlrp5, Notch1, Npy, Npy1r, Nr4a3, Nrxn1, Nsf, Orai1, Osbpl2, Otof, P2rx1, P2rx2, P2rx7, P2ry1, P2ry2, P2ry4, Pclo, Pdcd6ip, Pdpk1, Pex5l, Pfn2, Pi4k2a, Pla2g3, Pla2g6,
Pld2, Plek, Pou5f1, Ppfia2, Ppfia3, Ppp3ca, Ppp3cb, Pram1, Prepl, Prkaca, Prkca, Prkcb, Prkcg, Prkn, Prrt2, Prss12, Ptafr, Rab10, Rab11a, Rab11b, Rab11fip1, Rab11fip2, Rab11fip5, Rab12, Rab13,
Rab15, Rab21, Rab25, Rab26, Rab27a, Rab27b, Rab2b, Rab31, Rab33b, Rab37, Rab3a, Rab3b, Rab3c, Rab3d, Rab3gap1, Rab40b, Rab40c, Rab44, Rab5a, Rab7, Rab8a, Rab8b, Rab9, Rabgef1, Rac2,
Rala, Rap1a, Rap1b, Rapgef4, Rasef, Rasgrp1, Reln, Rest, Rimbp2, Rims1, Rims2, Rims3, Rims4, Rph3a, Rph3al, Rufy4, S100a10, Sacm1l, Scamp1, Scamp2, Scamp3, Scamp4, Scamp5, Scn11a, Scrn1,
Sdc1, Sdc4, Sdcbp, Sdf4, Septin1, Septin4, Septin5, Slc18a2, Slc4a8, Smcr8, Smpd3, Snap23, Snap25, Snap29, Snap47, Snapin, Snca, Snf8, Snx4, Sphk2, Spi1, Sptbn2, Stam, Steap2, Steap3,
Stx11, Stx17, Stx19, Stx1a, Stx1b, Stx2, Stx3, Stx4a, Stxbp1, Stxbp2, Stxbp3, Stxbp5, Stxbp5l, Sv2a, Sv2b, Sv2c, Sycn, Syk, Syn1, Syn2, Syngr1, Syngr2, Syngr3, Syngr4, Synj1,
Syp, Syt1, Syt10, Syt11, Syt12, Syt13, Syt15, Syt17, Syt2, Syt3, Syt4, Syt5, Syt6, Syt7, Syt8, Syt9, Sytl1, Sytl2, Sytl3, Sytl4, Sytl5, Tac1, Tcp11, Tmed10, Tmem167,
Tmem167b, Tmem79, Tnfaip2, Tpcn2, Tph1, Tprg1l, Trappc11, Trarg1, Trim72, Trim9, Tsg101, Tspan18, Unc13a, Unc13b, Unc13c, Unc13d, Vamp1, Vamp2, Vamp3, Vamp8, Vamp9, Vps18, Vps41, Vps4a, Vps4b,
Vsnl1, Washc1, Washc3, Washc5, Wdr41, Wipf3, Wnt7a, Ywhaz, Zp3

Gene list: GOBP_EXOCYTOSIS
exocytosis
Exact source: GO:0006887
